Organism: Drosophila melanogaster
Source: Gene Ontology annotations
Aspect: cellular component
Evidence codes: IEA electronic annotation

Genes annotated directly (3):
- PolZ1: part of, IEA
- PolA1: part of, IEA
- PolG1: part of, IEA

Further genes annotated to more specific terms (12):
Chrac-14, PolA2, PolD1, PolD2, PolD3, PolE1, PolE2, PolE4, PolG2, PolZ2, Prim1, Prim2

GO term: DNA polymerase complex
A protein complex that possesses DNA polymerase activity and is involved in template directed synthesis of DNA.
Identifier: GO:0042575
Parent terms: is a transferase complex, transferring phosphorus-containing groups; is a intracellular protein-containing complex
Child terms with annotated genes: alpha DNA polymerase:primase complex (4); gamma DNA polymerase complex (2); epsilon DNA polymerase complex (4); zeta DNA polymerase complex (4); delta DNA polymerase complex (3)
